Disease: Serum ferritin measurement
Species: Homo sapiens
Database: DisGeNET, all sources
UMLS: C0696113
Class: Laboratory Procedure

Score 0.1 to 0.3 (10):
- EPS8 (EGFR pathway substrate 8, signaling adaptor)
- HFE (homeostatic iron regulator)
- PMS1 (PMS1 homolog 1, mismatch repair system component)
- SLC17A1 (solute carrier family 17 member 1)
- CLDN10 (claudin 10)
- DHX38 (DEAH-box helicase 38)
- IGLV10-54 (immunoglobulin lambda variable 10-54)
- TXNL4B (thioredoxin like 4B)
- TEX14 (testis expressed 14, intercellular bridge forming factor)
- TMPRSS6 (transmembrane serine protease 6)
